Relations of Homo sapiens SLC22A15 in curated interaction databases, through Pathway Commons

SLC22A15 interacts with ANKRD13C (BioGRID) [PMID 33961781]; ATP12A (BioGRID) [PMID 33961781]; CCPG1 (BioGRID) [PMID 33961781]; CNNM1 (BioGRID) [PMID 33961781]; DPY19L4 (BioGRID) [PMID 33961781]; ERGIC2 (BioGRID) [PMID 33961781]; ERGIC3 (BioGRID) [PMID 33961781]; GHDC (BioGRID) [PMID 33961781]; GUF1 (BioGRID) [PMID 33961781]; KCNE3 (BioGRID) [PMID 33961781]; LMBRD2 (BioGRID) [PMID 33961781]; PRKDC (BioGRID) [PMID 33961781]; SARAF (BioGRID) [PMID 33961781]; SELENOT (BioGRID) [PMID 33961781]; SLC25A30 (BioGRID) [PMID 33961781]; SLC25A46 (BioGRID) [PMID 33961781]; SYVN1 (BioGRID) [PMID 33961781]; UFD1 (BioGRID) [PMID 33961781]; VAPA (BioGRID) [PMID 33961781]; VAPB (BioGRID) [PMID 33961781]; ZFPL1 (BioGRID) [PMID 33961781].